Cell type: Mesangial cells
Species: Homo sapiens
Database: xCell

Signature 1 from ENCODE (16):
- CDH6 (cadherin 6)
- CDKN1C (cyclin dependent kinase inhibitor 1C)
- CLSTN2 (calsyntenin 2)
- CRISPLD2 (cysteine rich secretory protein LCCL domain containing 2)
- DOC2B (double C2 domain beta)
- EDN2 (endothelin 2)
- FOXD1 (forkhead box D1)
- FOXF1 (forkhead box F1)
- HOXA11 (homeobox A11)
- HOXD1 (homeobox D1)
- KIRREL1 (kirre like nephrin family adhesion molecule 1)
- LHX1 (LIM homeobox 1)
- MICB (MHC class I polypeptide-related sequence B)
- PADI2 (peptidyl arginine deiminase 2)
- RHOF (ras homolog family member F, filopodia associated)
- TLL2 (tolloid like 2)

Signature 2 from ENCODE (12):
- DOC2B (double C2 domain beta)
- KIRREL1 (kirre like nephrin family adhesion molecule 1)
- TLL2 (tolloid like 2)
- CLSTN2 (calsyntenin 2)
- CDKN1C (cyclin dependent kinase inhibitor 1C)
- FOXD1 (forkhead box D1)
- LHX1 (LIM homeobox 1)
- HOXA11 (homeobox A11)
- EDN2 (endothelin 2)
- ARL4C (ARF like GTPase 4C)
- HOXD1 (homeobox D1)
- MICB (MHC class I polypeptide-related sequence B)

Signature 3 from ENCODE (71):
THAP7, PLAAT3, CLDN6, WNT7B, TLL2, HOXA3, PXDN, PLEC, MICB, CPA4, HSPA12A, PDZD7, UCP2, CDH16, HNF1B, HOXC10, EPHB2, ORAI2, UROD, CDKN1C, CSDC2, CORO1B, PDCD2, HS3ST3A1, PVR,
EDN2, SMOX, PFDN1, RBM38, CLSTN2, HOXB2, GALNT14, PROCR, KIRREL1, ITGB3, DHRS3, NR2F2, LHX1, HOXD1, LAMA5, ASPHD1, GPI, BICC1, HOXD11, CDH6, RHOF, HOXA11, HOXB3, LAPTM4B, PNPLA6,
RBPMS, APOBEC3F, INPP5A, FGF18, RNASET2, NTHL1, NME3, ISYNA1, ILK, UBA1, ARL4C, REC8, FOXD1, DOC2B, PCYOX1L, COL4A1, ARID3A, ITGA3, PAX2, CRISPLD2, MGAT4B

Signature 1 from FANTOM (100):
RAP1GAP2, BGN, CNN1, PTX3, VCAM1, LRRC17, KCNJ15, CRISPLD2, COL6A3, EPHB2, MXRA8, CD70, WNT7B, HOXB3, FOXC1, PDGFRB, SMAD6, HNF1B, MMP24, PLAT, RAB3B, VCAN, DOC2B, CREB3L1, FN1,
HOXB6, DLC1, DIRAS3, HOXB2, PPARG, UCP2, FOXD1, CCN2, GREM1, TGM2, LHX1, CLDN4, CLDN6, HOXA7, TGFB2, HOXD11, HOXA10, DCN, IGFBP2, COL3A1, DPYSL3, TFPI, SFN, RGS4, LIF,
LSR, LYPD1, RCN3, DYSF, ITGB3, COL4A1, REC8, MYL9, SPOCK2, NID2, FGB, HS3ST3A1, PAX8, PPP1R13L, GLI2, NUP210, LAD1, MITF, LMCD1, LAMA5, ALPK3, ELF3, FLNC, IGFBP5, RHOF,
F2RL2, PTGER2, HOXA5, HOXA11, HKDC1, MMP7, IL32, COL1A1, PODXL, HMGA2, GATA6, BST2, POSTN, SLC29A1, ANKRD1, NUAK2, ABCB1, OLFML2A, TAGLN, MYLK, IGFBP4, HOXB9, PDGFB, COL5A1, CLDN1

Signature 2 from FANTOM (29):
- ABCB1 (ATP binding cassette subfamily B member 1)
- B3GALT5 (beta-1,3-galactosyltransferase 5)
- CCDC198 (coiled-coil domain containing 198)
- CD70 (CD70 molecule)
- CDHR1 (cadherin related family member 1)
- CLDN6 (claudin 6)
- DOC2B (double C2 domain beta)
- F2RL2 (coagulation factor II thrombin receptor like 2)
- FGB (fibrinogen beta chain)
- FOXC2 (forkhead box C2)
- HNF1B (HNF1 homeobox B)
- HOXA10 (homeobox A10)
- HOXA11 (homeobox A11)
- HOXA3 (homeobox A3)
- HOXA7 (homeobox A7)
- HOXB8 (homeobox B8)
- HOXB9 (homeobox B9)
- HOXD10 (homeobox D10)
- HOXD11 (homeobox D11)
- IFITM2 (interferon induced transmembrane protein 2)
- NUP210 (nucleoporin 210)
- PAX2 (paired box 2)
- PAX8 (paired box 8)
- PODXL (podocalyxin like)
- RAB3B (RAB3B, member RAS oncogene family)
- REC8 (REC8 meiotic cohesin complex component)
- RHOF (ras homolog family member F, filopodia associated)
- SALL1 (spalt like transcription factor 1)
- UCP2 (uncoupling protein 2)

Signature 3 from FANTOM (169):
ABCB1, ACTA2, ADAM19, ADAMTS3, ADORA1, AEBP1, ALPK3, ARHGAP4, ARL4C, ATP6V0E2, ATP7B, B3GALT5, BGN, BICC1, BMP4, CACNA1H, CADM4, CCDC198, CCN3, CCR10, CD70, CDH6, CDHR1, CLDN1, CLDN3,
CLDN4, CLDN6, CLIC3, CNN1, COL18A1, COL1A1, COL1A2, COL3A1, COL5A1, COL6A1, COL6A2, COL6A3, CPA4, CPNE7, CREB3L1, CRIP1, CRISPLD2, CYBA, DCN, DENND3, DIRAS3, DLC1, DNAJC22, DNM1, DOC2B,
DPYSL3, DYSF, EDN2, EFEMP2, ELF3, ENPEP, F2RL2, FGB, FN1, FOXC1, FOXC2, FOXD1, FXYD6, FZD2, GAL3ST1, GALNT14, GATA6, GLI2, GPRC5C, GRB14, GREM1, HCFC1R1, HIPK2, HKDC1, HNF1B,
HOXA10, HOXA11, HOXA3, HOXA4, HOXA6, HOXA7, HOXB6, HOXB8, HOXB9, HOXC10, HOXD10, HOXD11, HOXD9, HPGD, HS3ST3A1, HSPA2, IFITM2, IGFBP4, IL32, ITGB3, KBTBD11, KIRREL1, KRT19, LBH, LFNG,
LHX1, LRRC20, MEIS2, MGP, MITF, MMP24, MMP7, MSLN, MYL9, NCAM1, NID2, NPPB, NR2F1, NUP210, OLFML2B, OLFML3, OXTR, PAPPA, PAX2, PAX8, PCOLCE, PDGFB, PDGFRB, PDLIM7, PLAAT3,
PLAT, PLK2, PLXND1, PODXL, POSTN, PPARG, PROM1, PTGER2, PTPRJ, QPRT, RAB11FIP1, RAB3B, RBPMS, RCN3, REC8, RGS4, RHOF, RPH3AL, RRAD, SALL1, SDC2, SDR39U1, SHC3, SIX1, SIX2,
SLC22A3, SLC29A1, SMAD6, SPOCK2, SPP1, SST, SULF1, SYT13, TAGLN, TBL1X, TBXAS1, TGFB1I1, TGFB2, TNFSF10, TRHDE, TRPC4, UCP2, WT1, ZNF580
